Pathway: Levocetirizine H1-Antihistamine Action
Species: Mus musculus
Database: PathWhiz, Enrichment Map gene sets
Identifier: PW060053
Note: members projected from human orthologs

Genes (8):
- Hrh1 (histamine receptor H1)
- Prkcb (protein kinase C, beta)
- Plcb1 (phospholipase C, beta 1)
- Itpr1 (inositol 1,4,5-trisphosphate receptor 1)
- Gnaq (guanine nucleotide binding protein, alpha q polypeptide)
- Gnb1 (guanine nucleotide binding protein (G protein), beta 1)
- Nfkb1 (nuclear factor of kappa light polypeptide gene enhancer in B cells 1, p105)
- Gng2 (guanine nucleotide binding protein (G protein), gamma 2)
